Disease: Opticospinal Multiple Sclerosis
Species: Homo sapiens
Database: Rat Genome Database disease ontology annotations
Identifier: DOID:9006089
Synonyms: Opticospinal MS; Optic-Spinal MS; Optic-Spinal Multiple Sclerosis
Parent terms: is a multiple sclerosis
Evidence codes: IDA direct assay

Genes annotated directly (1):
- AQP4 (aquaporin 4): IDA PMID:17468440
